Phenotype: chemical compound excretion: decreased (berberine)
Species: Candida albicans SC5314
Database: Candida Genome Database phenotype annotations
Parent terms: is a chemical compound excretion: decreased

Genes whose perturbation gives this phenotype (1):
- CDR2 (Cdr2p): null, homozygous diploid, classical genetics PMID:24060867
